Organism: Homo sapiens
Source: Harmonizome dataset CCLE Cell Line Gene Mutation Profiles
Set type: cell line
Association: gene-cell line associations by mutation of gene in cell line
Measurement: gene mutation by hybrid capture sequencing

Genes (129):
- ADAM12 (ADAM metallopeptidase domain 12)
- ADAM22 (ADAM metallopeptidase domain 22)
- ADAM28 (ADAM metallopeptidase domain 28)
- ADAM29 (ADAM metallopeptidase domain 29)
- ADAMTS2 (ADAM metallopeptidase with thrombospondin type 1 motif 2)
- ADAMTS20 (ADAM metallopeptidase with thrombospondin type 1 motif 20)
- ADGRG4 (adhesion G protein-coupled receptor G4)
- AIFM3 (AIF family member 3)
- AKAP12 (A-kinase anchoring protein 12)
- AKAP6 (A-kinase anchoring protein 6)
- AKAP9 (A-kinase anchoring protein 9)
- AKT1 (AKT serine/threonine kinase 1)
- ALPK2 (alpha kinase 2)
- ASPH (aspartate beta-hydroxylase)
- ASTN1 (astrotactin 1)
- ATP10A (ATPase phospholipid transporting 10A (putative))
- ATP13A5 (ATPase 13A5)
- BCL3 (BCL3 transcription coactivator)
- BCR (BCR activator of RhoGEF and GTPase)
- BLM (BLM RecQ like helicase)
- BMP4 (bone morphogenetic protein 4)
- BRIP1 (BRCA1 interacting DNA helicase 1)
- CACNB2 (calcium voltage-gated channel auxiliary subunit beta 2)
- CARD11 (caspase recruitment domain family member 11)
- CASP10 (caspase 10)
- CCDC170 (coiled-coil domain containing 170)
- CLTCL1 (clathrin heavy chain like 1)
- CNTN6 (contactin 6)
- CRYBG1 (crystallin beta-gamma domain containing 1)
- CSF1R (colony stimulating factor 1 receptor)
- CSMD3 (CUB and Sushi multiple domains 3)
- CUBN (cubilin)
- CXCL12 (C-X-C motif chemokine ligand 12)
- DACH1 (dachshund family transcription factor 1)
- DDX6 (DEAD-box helicase 6)
- DGKB (diacylglycerol kinase beta)
- DGKG (diacylglycerol kinase gamma)
- E2F1 (E2F transcription factor 1)
- EP300 (EP300 lysine acetyltransferase)
- EPS15 (epidermal growth factor receptor pathway substrate 15)
- ERG (ETS transcription factor ERG)
- FBN1 (fibrillin 1)
- FGFR3 (fibroblast growth factor receptor 3)
- FH (fumarate hydratase)
- FLI1 (Fli-1 proto-oncogene, ETS transcription factor)
- FLNB (filamin B)
- FMO4 (flavin containing dimethylaniline monoxygenase 4)
- FN1 (fibronectin 1)
- GRIA3 (glutamate ionotropic receptor AMPA type subunit 3)
- GTSE1 (G2 and S-phase expressed 1)
- GUCY1A2 (guanylate cyclase 1 soluble subunit alpha 2)
- GUCY2C (guanylate cyclase 2C)
- HECW1 (HECT, C2 and WW domain containing E3 ubiquitin protein ligase 1)
- HNF1A (HNF1 homeobox A)
- IKZF3 (IKAROS family zinc finger 3)
- IL1R1 (interleukin 1 receptor type 1)
- IL1R2 (interleukin 1 receptor type 2)
- ILK (integrin linked kinase)
- ITGA5 (integrin subunit alpha 5)
- ITPR2 (inositol 1,4,5-trisphosphate receptor type 2)
- LDHA (lactate dehydrogenase A)
- LRP1 (LDL receptor related protein 1)
- MAML3 (mastermind like transcriptional coactivator 3)
- MAP2K3 (mitogen-activated protein kinase kinase 3)
- MAP3K1 (mitogen-activated protein kinase kinase kinase 1)
- MAP3K14 (mitogen-activated protein kinase kinase kinase 14)
- MAP3K7 (mitogen-activated protein kinase kinase kinase 7)
- MAST1 (microtubule associated serine/threonine kinase 1)
- MLLT10 (MLLT10 histone lysine methyltransferase DOT1L cofactor)
- MLLT6 (MLLT6, PHD finger containing)
- MSH3 (mutS homolog 3)
- MTCL1 (microtubule crosslinking factor 1)
- MYC (MYC proto-oncogene, bHLH transcription factor)
- MYH1 (myosin heavy chain 1)
- MYH10 (myosin heavy chain 10)
- MYLK (myosin light chain kinase)
- NAV3 (neuron navigator 3)
- NCAM1 (neural cell adhesion molecule 1)
- NCOA3 (nuclear receptor coactivator 3)
- NEK3 (NIMA related kinase 3)
- NIN (ninein)
- NLRP3 (NLR family pyrin domain containing 3)
- NOTCH3 (notch receptor 3)
- NPR1 (natriuretic peptide receptor 1)
- NR1H2 (nuclear receptor subfamily 1 group H member 2)
- NSD1 (nuclear receptor binding SET domain protein 1)
- OBSCN (obscurin, cytoskeletal calmodulin and titin-interacting RhoGEF)
- PDE4DIP (phosphodiesterase 4D interacting protein)
- PIK3C2A (phosphatidylinositol-4-phosphate 3-kinase catalytic subunit type 2 alpha)
- PIK3CG (phosphatidylinositol-4,5-bisphosphate 3-kinase catalytic subunit gamma)
- PKHD1 (PKHD1 ciliary IPT domain containing fibrocystin/polyductin)
- PKN1 (protein kinase N1)
- PPARD (peroxisome proliferator activated receptor delta)
- PPP3R1 (protein phosphatase 3 regulatory subunit B, alpha)
- PRKACB (protein kinase cAMP-activated catalytic subunit beta)
- PRKDC (protein kinase, DNA-activated, catalytic subunit)
- PRKG2 (protein kinase cGMP-dependent 2)
- PTPRD (protein tyrosine phosphatase receptor type D)
- RAPGEF2 (Rap guanine nucleotide exchange factor 2)
- RASGRF1 (Ras protein specific guanine nucleotide releasing factor 1)
- RECQL4 (RecQ like helicase 4)
- RGS22 (regulator of G protein signaling 22)
- ROBO2 (roundabout guidance receptor 2)
- RPS6KA5 (ribosomal protein S6 kinase A5)
- RPS6KL1 (ribosomal protein S6 kinase like 1)
- SCD5 (stearoyl-CoA desaturase 5)
- SEPTIN3 (septin 3)
- SET (SET nuclear proto-oncogene)
- SGK1 (serum/glucocorticoid regulated kinase 1)
- SMAD7 (SMAD family member 7)
- SPTAN1 (spectrin alpha, non-erythrocytic 1)
- STIL (STIL centriolar assembly protein)
- STK31 (serine/threonine kinase 31)
- SULF2 (sulfatase 2)
- TCL6 (T cell leukemia/lymphoma 6)
- TEC (tec protein tyrosine kinase)
- TLR3 (toll like receptor 3)
- TP53 (tumor protein p53)
- TP63 (tumor protein p63)
- TRIM33 (tripartite motif containing 33)
- TRRAP (transformation/transcription domain associated protein)
- TTN (titin)
- VEGFC (vascular endothelial growth factor C)
- WNK1 (WNK lysine deficient protein kinase 1)
- WNK2 (WNK lysine deficient protein kinase 2)
- ZAP70 (zeta chain of T cell receptor associated protein kinase 70)
- ZNF217 (zinc finger protein 217)
- ZNF331 (zinc finger protein 331)
- ZNF423 (zinc finger protein 423)

Gene list: NCIH1648
disease: adenocarcinoma (lung primary) (Cell Line Ontology, CLO_0008006)
